Phenotype: macrodactyly
Species: Mus musculus
Database: Mouse Genome Informatics, Mammalian Phenotype annotations of single-gene genotypes
Description: significant increase in the length and girth dimensions of most or all of a digit compared to the expected size
Identifier: MP:0013149
Synonyms: megadactyly
Parent terms: is a abnormal digit morphology

Genes whose perturbation gives this phenotype (1):
- Cxxc5 (CXXC finger 5): Cxxc5<tm1Kych>/Cxxc5<tm1Kych> PMID:25633194
